GO term: response to nutrient
Species: Schizosaccharomyces pombe
Database: Gene Ontology annotations
Description: Any process that results in a change in state or activity of a cell or an organism (in terms of movement, secretion, enzyme production, gene expression, etc.) as a result of a nutrient stimulus.
Identifier: GO:0007584
Synonyms: response to nutrients
Parent terms: is a response to nutrient levels; is a response to chemical
Aspect: biological process
Evidence codes: NAS non-traceable author statement

Genes annotated directly (5):
- mip1 (WD repeat-containing protein): involved in, NAS PMID:18076573
- tco89 (TORC1 subunit Tco89): involved in, NAS PMID:18076573
- toc1 (Tor complex Tor2-interacting protein 1): involved in, NAS PMID:18076573
- tor2 (TORC1 serine/threonine protein kinase Tor2): involved in, NAS PMID:18076573
- wat1 (TOR complex subunit Wat1): involved in, NAS PMID:18076573

Complexes and other annotated entities (1):
- TORC1 serine/threonine protein kinase complex: involved in, NAS PMID:18076573
